# RIOK1 (RIO kinase 1)

Organism: Homo sapiens
Source: KEA3, GTEx.coexp library
Content: genes co-expressed with the kinase across GTEx samples

Co-expressed genes (300):
ABCE1, ABCF1, ABCF2, ACBD3, ACTL6A, AFG2A, AFG2B, AIRIM, ALKBH2, ALYREF, AMMECR1L, ANAPC1, ANKLE2, AP4E1, APLF, AQR, ARIH1, ATG101, BMS1, BRIX1, BYSL, BZW1, CCDC59, CCDC86, CCNT1,
CCT5, CCT6A, CCT7, CDK7, CDV3, CEBPZ, CENPL, COA7, CWC22, DCAF13, DCUN1D5, DDX10, DDX18, DDX19B, DDX21, DDX50, DHX29, DHX33, DHX37, DHX8, DIS3, DKC1, DNAJC2, DNTTIP2, DPM1,
DR1, EEF2KMT, EFL1, EFTUD2, EIF2S1, EIF2S2, EIF3A, EIF3B, EIF4A1, EIF4G1, EIF5A, EMG1, ENTR1, ESCO1, ETF1, EXOSC3, EXOSC8, EXOSC9, FAM114A2, FASTKD2, FIP1L1, FYTTD1, G3BP1, GABPB1, GAR1,
GART, GCN1, GEMIN5, GLRX3, GNL2, GNL3, GPATCH4, GPN1, GRWD1, GTF2H1, GTPBP4, HAT1, HDAC2, HEATR1, HMGXB4, HNRNPAB, HNRNPF, HSPA14, ILF2, INO80, IPO4, KARS1, KATNA1, KPNB1, KRR1,
LLPH, LSG1, LTV1, MAGOH, MAK16, MAPKAPK5, MCM8, MCMBP, MCPH1, MED1, MED13, METAP2, METTL1, MOCS3, MPHOSPH10, MRPL3, MRTO4, MTPAP, MTREX, MYNN, NAA15, NAA50, NAF1, NAT10, NDC1,
NGDN, NIFK, NIP7, NOC2L, NOC3L, NOL10, NOL11, NOL6, NOL8, NOLC1, NOM1, NOP14, NOP16, NOP2, NOP56, NOP58, NPM3, NSUN2, NUCLEOLIN, NUDCD1, NUFIP1, NUP107, NUP153, NUP160, NUP205,
NUP35, NUP37, NUP54, NUP88, NXT1, OTUD4, OXSR1, PA2G4, PALB2, PANX1, PCGF6, PDCD11, PES1, PHF5A, PINX1, PMM2, PNO1, POLE3, POLR1A, POLR1B, POLR1C, POLR1F, POLR2D, POLR3C, POLR3D,
PPAN, PPRC1, PRKDC, PRMT5, PRPF18, PRPF4, PRPF40A, PSMD11, PSME3, PTRH2, PUM3, PUS7, PWP1, PWP2, PYROXD1, QTRT2, RAD23B, RBM12, RBM27, RBM7, RINT1, RIOK2, RNASEH1, RPF1, RPF2,
RPP38, RPP40, RRP15, RRP1B, RRP9, RRS1, RSL1D1, RUVBL1, SAAL1, SCAF11, SCAF4, SDAD1, SEC23IP, SEH1L, SERBP1, SF3A3, SHQ1, SLC25A32, SLC30A6, SMNDC1, SNHG16, SNHG17, SNRNP40, SNRPA1, SNRPB,
SNW1, SPRTN, SPTY2D1, SRFBP1, SRP72, SSRP1, STAG1, SYNCRIP, TAF1B, TAF2, TAF4B, TAF5, TASOR2, TBCCD1, TBK1, TBP, TCOF1, TCP1, TEX10, TGS1, TIPRL, TMA16, TMEM185B, TP53RK, TRMT5,
TRMT6, TSR1, TTC27, TWNK, UBE3C, UBIAD1, UCK2, URB2, USP37, USP7, UTP14A, UTP15, UTP18, UTP20, UTP23, UTP3, UTP4, UTP6, WAPL, WBP11, WDR12, WDR3, WDR36, WDR4, WDR43,
WDR46, WDR70, WDR74, WRN, WTAP, XPO5, XRN2, YARS2, YME1L1, YRDC, YTHDF2, ZBTB35, ZCCHC4, ZNF264, ZNF280C, ZNF35, ZNF410, ZNF485, ZNF598, ZNF670-ZNF695, ZNF778, ZNF800, ZNF805, ZPR1, ZW10
